Sulfonamide derivative 15
Homo sapiens, Probes & Drugs

Targets (6):
- NCSTN (nicastrin): cellular pActivity 7.3
- PSEN1 (presenilin 1): cellular pActivity 7.3
- PSEN2 (presenilin 2): cellular pActivity 7.3
- APH1A (aph-1A gamma-secretase subunit): cellular pActivity 7.3
- PSENEN (presenilin enhancer, gamma-secretase subunit): cellular pActivity 7.3
- APH1B (aph-1B gamma-secretase subunit): cellular pActivity 7.3
